Organism: Mus musculus
Source: Mouse Genome Informatics, Mammalian Phenotype annotations of single-gene genotypes

Genes whose perturbation gives this phenotype (6):
- Ccn3 (cellular communication network factor 3): Ccn3<tm1Cabo>/Ccn3<+> PMID:18289368; Ccn3<tm1Cabo>/Ccn3<tm1Cabo> PMID:18289368
- Cxcr4 (C-X-C motif chemokine receptor 4): Cxcr4<tm1Qma>/Cxcr4<tm1Qma> PMID:9689100
- Pecam1 (platelet/endothelial cell adhesion molecule 1): Pecam1<tm1Mak>/Pecam1<tm1Mak> PMID:15632011
- Ptgis (prostaglandin I2 (prostacyclin) synthase): Ptgis<tm1Tada>/Ptgis<tm1Tada> PMID:12403673
- Slc14a2 (solute carrier family 14 (urea transporter), member 2): Slc14a2<tm1Raf>/Slc14a2<tm1Raf> PMID:15829709
- Tfap2b (transcription factor AP-2 beta): Tfap2b<em1Fenli>/Tfap2b<em1Fenli> PMID:29804851

Further genes annotated to more specific terms (1):
Apela

Phenotype: kidney vascular congestion
obstruction of the normal flux of blood within the blood vessel network of the organ of secretion
Identifier: MP:0000532
Synonyms: congested kidney vasculature
Parent terms: is a abnormal kidney vasculature morphology; is a visceral vascular congestion
Child terms with annotated genes: glomerular capillary congestion (2)
